Organism: Homo sapiens
Source: Orphanet rare diseases and associated genes

Associated genes (1):
- POLR3A (RNA polymerase III subunit A): disease-causing germline mutation(s), PMID:30323018

Disease: Wiedemann-Rautenstrauch syndrome
A rare multiple congenital anomalies/dysmorphic syndrome characterized by marked prenatal and postnatal growth retardation, decreased subcutaneous fat, hypotrichosis, relative macrocephaly and an unusual face. Mild to moderate intellectual disability is common.
Identifier: ORPHA:3455
Parent terms: is a Rare developmental defect with skin/mucosae involvement; is a Progeroid syndrome; is a Multiple congenital anomalies/dysmorphic syndrome-intellectual disability; is a Premature aging; is a Genetic lipodystrophy; is a Genetic multiple congenital anomalies/dysmorphic syndrome-intellectual disability; is a Genetic progeroid syndrome
